microRNA set: rRNA metabolic process
Species: Homo sapiens
Database: miEAA, miRPathDB GO Biological process mature

microRNAs (5):
- hsa-let-7b-5p
- hsa-miR-100-5p
- hsa-miR-30a-5p
- hsa-miR-16-5p
- hsa-miR-331-3p
